Organism: Mus musculus
Source: Alliance of Genome Resources disease annotations
Evidence codes: IEA electronic annotation

Associated genes (1):
- Sp110 (Sp110 nuclear body protein): implicated via orthology, IEA based on SP110 (Hsa)

Disease: hepatic venoocclusive disease with immunodeficiency
A syndrome characterized by severe hypogammaglobulinemia, combined T and B cell immunodeficiency, absent lymph node germinal centers, absent tissue plasma cells, hepatic vascular occlusion, and fibrosis that has material basis in homozygous or compound heterozygous mutation in the SP110 gene on chromosome 2q37.1.
Identifier: DOID:0112254
Synonyms: Familial Veno-Occlusive Disease with Immunodeficiency; hepatic veno-occlusive disease-immunodeficiency syndrome; Hepatic Veno-Occlusive Disease with Immunodeficiency; Veno-Occlusive Disease and Immunodeficiency Syndrome; VODI
Parent terms: is a autosomal recessive disease; is a hepatic veno-occlusive disease; is a primary immunodeficiency disease
